Gene set: PMC4010643-ncomms4756.pdf-3-FGFR3 FGFR3
Species: Homo sapiens
Database: Enrichr library Rummagene kinases
Study: PMC4010643
Set type: gene sets mined from supplementary tables of open-access papers
Resource: https://rummagene.com/

Genes (11):
B3GNT9, CDKN1A, CDKN2A, FAT1, FGFR3, FMN1, KDM6A, PIEZO2, STAG2, TP53, TSC1
